brain disease
Homo sapiens, Rat Genome Database disease ontology annotations

A central nervous system disease that is located in the brain.

Identifier: DOID:936
Synonyms: brain diseases; brain disorder; brain disorders; central nervous system intracranial disorders; encephalon disease; encephalon diseases
Parent terms: is a central nervous system disease
Child terms with annotated genes: Athabaskan brainstem dysgenesis syndrome (1); diabetic encephalopathy (8); congenital disorder of deglycosylation 2 (1); immunodeficiency 90 (1); neonatal severe encephalopathy with lactic acidosis and brain abnormalities (1); complex cortical dysplasia with other brain malformations (1071); infantile cerebral and cerebellar atrophy with postnatal progressive microcephaly (1); amblyopia (49); brain compression (1); alveolar echinococcosis (5); lymphocytic choriomeningitis (15); hepatic encephalopathy (34); cerebral degeneration (413); cystic echinococcosis (6); disease of mental health (4509); epilepsy (1720); hypothalamic disease (230); encephalomalacia (62); cerebellar disease (526); brain edema (45); movement disease (1552); prion disease (53); cerebrovascular disease (1067); basal ganglia disease (642); Beta-Ureidopropionase Deficiency (1); NEURODEVELOPMENTAL DISORDER WITH DYSMORPHIC FACIES, SLEEP DISTURBANCE, AND BRAIN ABNORMALITIES (1); Brain Death (6); Brain Injuries (301); NEURODEVELOPMENTAL DISORDER WITH DYSMORPHIC FACIES AND SKELETAL AND BRAIN ABNORMALITIES (1); ENCEPHALOPATHY, ACUTE, INFECTION-INDUCED, 9 (2); Pseudo-TORCH Syndrome (3); Leukoencephalopathies (465); NEURODEVELOPMENTAL DISORDER WITH HYPOTONIA, FACIAL DYSMORPHISM, AND BRAIN ABNORMALITIES (1); ENCEPHALOPATHY, ACUTE, INFECTION-INDUCED (HERPES-SPECIFIC), 10 (1); CEREBELLAR ATAXIA, BRAIN ABNORMALITIES, AND CARDIAC CONDUCTION DEFECTS (1); ENCEPHALOPATHY, ACUTE, INFECTION-INDUCED, 3 (1); Mild Encephalitis/Encephalopathy with Reversible Myelin Vacuolization (1); Myopathy, Epilepsy, and Progressive Cerebral Atrophy (1); Colpocephaly (17); Brain Hypoxia (138); hippocampal atrophy (2); Progressive Encephalopathy with Amyotrophy and Optic Atrophy (1); Metabolic Brain Diseases (467); INTELLECTUAL DEVELOPMENTAL DISORDER WITH PAROXYSMAL DYSKINESIA OR SEIZURES (1); Brain Neoplasms (1918); Sepsis-Associated Encephalopathy (8); Progressive Encephalopathy, with or without Lipodystrophy (1); Headache Disorders (108); Central Auditory Diseases (37); Chronic Brain Damage (231); Brain Abscess (3); Progressive Early-Onset Encephalopathy with Episodic Rhabdomyolysis (1); ENCEPHALOPATHY, ACUTE TRANSIENT (1); ENCEPHALOPATHY, ACUTE, INFECTION-INDUCED (HERPES-SPECIFIC),  8 (1); Encephalopathy, acute, infection-induced, 4 (1); intracranial hypertension (7); encephalitis (91); toxocariasis (3)
Further genes annotated only to more specific terms: 6587
Evidence codes: EXP inferred from experiment; IAGP association of genotype and phenotype; IEP expression pattern; IMP mutant phenotype; ISO sequence orthology; ISS sequence or structural similarity

Genes annotated directly (178):
- ABCD4: IAGP from ClinVar; IAGP from ClinVar PMID:28492532
- ACADM: IAGP from ClinVar PMID:20434380
- ACADS: IAGP from ClinVar PMID:19800078
- ACADSB: IAGP from ClinVar PMID:28492532
- ACBD5: IAGP from ClinVar PMID:23105016
- ACP5: IAGP from ClinVar PMID:25741868
- ACTA2: IAGP from ClinVar PMID:25741868
- ADARB1: IAGP from ClinVar PMID:25741868
- AHCY: IAGP from ClinVar PMID:19177456
- ALB: EXP from CTD PMID:15923801
- ALDH5A1: IAGP from ClinVar PMID:25741868
- ALDH7A1: IAGP from ClinVar PMID:16199547; IAGP from ClinVar PMID:25741868
- ALG1: IAGP from ClinVar PMID:17576681; IAGP from ClinVar PMID:25741868
- APP: EXP from CTD PMID:11800653
- ARHGEF9: IAGP from ClinVar PMID:25741868
- ARV1 (ARV1 fatty acid homeostasis modulator): IAGP from ClinVar PMID:25741868
- ARX: IAGP from ClinVar PMID:25741868
- ASXL1: IAGP from ClinVar PMID:16412590
- ATP1A2 (ATPase Na+/K+ transporting subunit alpha 2): IAGP from ClinVar PMID:28492532
- ATP6V1A: IAGP from ClinVar PMID:25741868
- ATP7B: IAGP from ClinVar PMID:18373411
- BCS1L: IAGP from ClinVar PMID:25741868
- BRAF: IAGP from ClinVar PMID:17704260
- BRAT1: IAGP from ClinVar PMID:22279524
- CACNA1A: IAGP from ClinVar PMID:23934111; IAGP from ClinVar PMID:25741868; IAGP from ClinVar PMID:28492532
- CACNA1G: IAGP from ClinVar PMID:25741868
- CBS: IAGP from ClinVar PMID:10328723
- CC2D2A (coiled-coil and C2 domain containing 2A): IAGP from ClinVar PMID:25741868
- CCDC88C: IAGP from ClinVar PMID:18414213; IAGP from ClinVar PMID:25062847
- CDH1 (cadherin 1): IAGP from ClinVar PMID:25186627
- CDK5R1: EXP from CTD PMID:15665076
- CDKL5: IAGP from ClinVar PMID:16199547; IAGP from ClinVar PMID:25741868
- CHAT: IAGP from ClinVar PMID:25741868
- CHD4: IAGP from ClinVar PMID:25741868
- CHD5: IAGP from ClinVar PMID:25741868
- CHRNB2: IAGP from ClinVar PMID:26467025
- CLCN2: IAGP from ClinVar PMID:25741868
- CLPB (ClpB family mitochondrial disaggregase): IAGP from ClinVar PMID:16199547
- CNTNAP2: IAGP from ClinVar PMID:28492532
- COL2A1 (collagen type II alpha 1 chain): IAGP from ClinVar PMID:17078022
- COL4A1: IAGP from ClinVar PMID:17078022
- COL6A1: IAGP from ClinVar PMID:20302629
- COL6A2: IAGP from ClinVar PMID:17886299
- COQ2: IAGP from ClinVar PMID:16400613
- COQ8A (coenzyme Q8A): IAGP from ClinVar PMID:18414213
- CORO1A: IAGP from ClinVar PMID:28492532
- CP: EXP from CTD PMID:19005224
- CPS1: IAGP from ClinVar PMID:25741868
- CPT2: IAGP from OMIM; IAGP from ClinVar PMID:10090476; IAGP from ClinVar PMID:10734268; 9 more
- CSF1R: IAGP from ClinVar PMID:23038421
- CTC1: EXP from CTD PMID:22267198
- CXCR2: EXP from CTD PMID:35961375
- CYP2A6: EXP from CTD PMID:22498344
- DARS2: IAGP from ClinVar PMID:17384640; IAGP from ClinVar PMID:25741868
- DIAPH1 (diaphanous related formin 1): IAGP from ClinVar PMID:28492532
- DLAT: IAGP from ClinVar PMID:28492532
- DLG3: IAGP from ClinVar PMID:25741868
- DNM1L: IAGP from ClinVar PMID:20696759; IAGP from ClinVar PMID:25741868
- DYNC1H1: IAGP from ClinVar PMID:22368300
- EMC1: IAGP from ClinVar PMID:25741868
- ENO2 (enolase 2): disease progression, IEP PMID:20847541
- ERF (ETS2 repressor factor): IAGP from ClinVar PMID:25741868
- FBXL4: IAGP from ClinVar PMID:23993193
- FOXG1: IAGP from ClinVar PMID:19564653; IAGP from ClinVar PMID:25741868
- GABRA1 (gamma-aminobutyric acid type A receptor subunit alpha1): IAGP from ClinVar PMID:25741868
- GABRB2: IAGP from ClinVar PMID:25741868
- GBA1: IAGP from ClinVar PMID:10079102
- GBE1: IAGP from ClinVar PMID:25741868
- GJB2: IAGP from ClinVar PMID:10204859
- GLB1: IAGP from ClinVar PMID:11511921
- GNAO1: IAGP from ClinVar PMID:17576681
- GRIN1: IAGP from ClinVar PMID:25741868; IAGP from ClinVar PMID:27164704
- GTPBP3: IAGP from ClinVar PMID:25741868
- H1-4: IAGP from ClinVar PMID:23945933
- HECW2: IAGP from ClinVar PMID:23545411
- HEXA: IAGP from ClinVar PMID:10083731
- HEXB (hexosaminidase subunit beta): IAGP from ClinVar PMID:28492532
- HIBCH: IAGP from ClinVar PMID:17160907
- HMGCS2: IAGP from ClinVar PMID:25741868
- HNRNPK: IAGP from ClinVar PMID:25741868
- IFNB1: EXP from CTD PMID:8615598
- IFNG: EXP from CTD PMID:18282668
- IL12RB1: IAGP from ClinVar PMID:28492532
- IQSEC2: IAGP from ClinVar PMID:28492532
- KCNA2: IAGP from ClinVar PMID:2533790; IAGP from ClinVar PMID:28492532
- KCNB1: IAGP from ClinVar PMID:25741868
- KCNQ1: IAGP from ClinVar PMID:15466642
- KCNQ2: EXP from CTD PMID:27602407; IAGP from ClinVar PMID:12742592; IAGP from ClinVar PMID:14534157; 1 more
- KCNQ3: IAGP from ClinVar PMID:28492532
- KCNT1: IAGP from ClinVar PMID:25741868
- KDM6A: IAGP from ClinVar PMID:23076834
- KMT2A: IAGP from ClinVar; IAGP from ClinVar PMID:25741868
- LAMA2 (laminin subunit alpha 2): IAGP from ClinVar PMID:25741868
- LAMC3: EXP from CTD PMID:21572413
- LIAS: IAGP from ClinVar PMID:25741868
- LIG3 (DNA ligase 3): IAGP from ClinVar PMID:25741868
- LRSAM1: IAGP from ClinVar PMID:25741868
- LZTR1: IAGP from ClinVar PMID:24362817
- MAP2K2: IAGP from ClinVar PMID:24033266
- MAT1A: EXP from CTD PMID:8770875
- MDH2: IAGP from ClinVar PMID:27989324
- MECP2 (methyl-CpG binding protein 2): IAGP from ClinVar PMID:10577905
- MIPEP: IAGP from ClinVar PMID:24033266
- MMUT: IAGP from ClinVar PMID:25741868
- MPO: EXP from CTD PMID:23593274
- MRPL3: IAGP from ClinVar PMID:25741868
- MTHFR (methylenetetrahydrofolate reductase): IAGP from ClinVar PMID:25741868; IAGP from ClinVar PMID:28492532
- MTM1: IAGP from ClinVar PMID:10063835
- MTO1: IAGP from ClinVar PMID:22608499
- NBAS: IAGP from ClinVar PMID:25741868
- NDUFS4: EXP from CTD PMID:24935635
- NGLY1 (N-glycanase 1): IAGP from ClinVar PMID:24651605; IAGP from ClinVar PMID:28492532
- NOTCH3: IAGP from ClinVar PMID:11102981; IAGP from ClinVar PMID:24086431
- NRAS: IAGP from ClinVar PMID:25741868
- NTNG1: IAGP from ClinVar PMID:25741868
- NTRK1: IAGP from ClinVar PMID:10982191
- NUP214: IAGP from ClinVar PMID:25741868
- OGG1: EXP from CTD PMID:24075420
- OTC: EXP from CTD PMID:8778603
- PCDH19: IAGP from ClinVar PMID:11736639; IAGP from ClinVar PMID:21053371; IAGP from ClinVar PMID:25741868
- PDHA1: IAGP from ClinVar PMID:17043409
- PDHX (pyruvate dehydrogenase complex component X): IAGP from ClinVar PMID:28492532
- PIGO: IAGP from ClinVar PMID:28492532
- PMS2: IAGP from ClinVar PMID:28492532
- PNPO (pyridoxamine 5'-phosphate oxidase): IAGP from ClinVar PMID:19759001
- POLG: IAGP from ClinVar; IAGP from ClinVar PMID:12210792; IAGP from ClinVar PMID:14745080; 3 more
- PPP2R1A: IAGP from ClinVar PMID:28492532
- PPP2R2B: IMP PMID:21471219
- PPP2R5D: IAGP from ClinVar PMID:25741868
- PRKAR1A: IAGP from ClinVar PMID:21651393
- PRSS12 (serine protease 12): IAGP from ClinVar PMID:25741868
- PTEN: ISS from MouseDO
- RCC1: IAGP from ClinVar; IAGP from ClinVar PMID:25741868
- RECQL4: IAGP from ClinVar PMID:12734318
- RNASET2: EXP from CTD PMID:19525954
- RUSC2: IAGP from ClinVar PMID:25741868
- RYR1: IAGP from ClinVar PMID:25741868
- RYR3: IAGP from ClinVar PMID:10664581; IAGP from ClinVar PMID:28492532
- S100B: disease progression, IEP PMID:20847541
- SATB2: IAGP from ClinVar PMID:25741868
- SCN1A: IAGP from ClinVar PMID:17347258; IAGP from ClinVar PMID:25741868
- SCN2A: IAGP from ClinVar; IAGP from ClinVar PMID:23935176; IAGP from ClinVar PMID:25741868
- SCN3A (sodium voltage-gated channel alpha subunit 3): IAGP from ClinVar PMID:25741868
- SCN4A: IAGP from ClinVar PMID:1310898
- SCN5A: IAGP from ClinVar PMID:12106943
- SCN8A: IAGP from ClinVar PMID:25741868
- SCO1: EXP from CTD PMID:23345593; IAGP from ClinVar PMID:25741868
- SLC1A1: EXP from CTD PMID:22575539
- SLC22A5: IAGP from ClinVar PMID:23430869
- SLC6A1: IAGP from ClinVar PMID:22495306; IAGP from ClinVar PMID:25741868; IAGP from ClinVar PMID:28492532
- SLC6A4: IEP PMID:21629258
- SLC6A5: EXP from CTD PMID:25480793
- SMCHD1: IAGP from ClinVar PMID:25741868
- SNAP25: IAGP from ClinVar PMID:25741868
- STAMBP: EXP from CTD PMID:23542699
- STRA6 (signaling receptor and transporter of retinol STRA6): IAGP from ClinVar PMID:19839040
- STXBP1: IAGP from ClinVar PMID:18414213; IAGP from ClinVar PMID:19557857; IAGP from ClinVar PMID:25741868
- SURF1: IAGP from ClinVar PMID:17576681
- TANGO2: IAGP from ClinVar PMID:25741868
- TARS2: IAGP from ClinVar PMID:25741868
- TCF20: IAGP from ClinVar PMID:25741868
- TGFB1 (transforming growth factor beta 1): EXP from CTD PMID:29483653
- TH: EXP from CTD PMID:7842013
- TICAM1: IAGP from ClinVar PMID:25741868
- TJP1: ISO PMID:19712057
- TLK2: IAGP from ClinVar PMID:28492532
- TNFRSF4: IAGP from ClinVar PMID:28492532
- TREX1: EXP from CTD PMID:16845398
- TRIOBP: IAGP from ClinVar PMID:24033266
- TSC1: EXP from CTD PMID:21062901
- TSC2: EXP from CTD PMID:21062901; IAGP from ClinVar PMID:25741868
- TTN: IAGP from ClinVar PMID:25741868
- TUBB4A: IAGP from ClinVar PMID:22791712
- TYMS: EXP from CTD PMID:20714149
- UNC80: IAGP from ClinVar PMID:25741868; IAGP from ClinVar PMID:26708751
- VARS2: IAGP from ClinVar PMID:12345; IAGP from ClinVar PMID:25741868
- YWHAZ: IAGP from ClinVar PMID:25741868
- ZC4H2: IAGP from ClinVar PMID:28492532

Genes annotated directly: IAGP from ClinVar (33):
CHD2, RAD54L2, PGAP2, SLC9A1, PIK3CA, WASF1, KCNA1, ZNF292, CUL4B, ZNF711, HUWE1, HIVEP2, PORCN, INTU, VPS13B, PURA, EEF1A2, TCF4, ASH1L, MT-ATP6, GRIN2D, STN1, TAF1, SPTAN1, ACTB,
MED13L, WNT7A, CHCHD4, HNRNPU, POLR3B, MT-CYB, CASK, WDR45
